mRNA_ATF3_19796622
Homo sapiens, Harmonizome dataset ESCAPE Omics Signatures of Genes and Proteins for Stem Cells

Study: PMID:19796622
Set type: PubMedID
Association: gene-PubMedID associations by PubMedID of publication reporting gene signature
Measurement: association by data aggregation

Positive association (501):
AADAC, AADAT, ABCC12, ACOT9, ACP7, ACSL5, ACTA1, ACTA2, ADAM8, ADAMTS1, ADAMTS16, ADGRG1, ADIPOQ, ADORA1, AFAP1L2, AHNAK, AIRN, AKAP14, AKR1C3, AKR1C4, ALOX15B, ANGPT2, ANGPTL3, ANK2, ANKRD34A,
ANKRD66, ANXA1, ANXA3, AQP8, AQP9, ARHGAP8, ARHGEF3, ARL4C, ARL6IP5, ARRDC5, ASB9, ASCL2, ATP1A4, BAALC, BACE2, BAZ1A, BEX1, BICDL2, BMAL2, BMP8B, BMPER, BOC, BOK, BTLA, C1QTNF2,
C1QTNF9, C2orf72, C6orf141, CA4, CABP4, CACNA1G, CALD1, CALML4, CAMKV, CAPG, CAPN2, CARD10, CASQ1, CAV1, CAV2, CBLN4, CCDC149, CCL17, CCN1, CCR6, CD276, CDA, CDC42EP1, CDC42EP5, CDCP1,
CDH10, CDH17, CDH2, CDK6, CDKL1, CDKN2A, CDX2, CFAP144P1, CGN, CHDH, CHRDL2, CHRNB1, CHST15, CHTF8, CIMAP3, CITED1, CLDN1, CLDN6, CLDN7, CLU, CNN1, CNTN1, CNTN6, CNTNAP2, COL25A1,
COL26A1, COL5A2, COL7A1, COPS3, CPA2, CPNE5, CRYBA1, CSRP1, CTHRC1, CUBN, CXCL10, CXCL11, CXCL16, CYP3A7, CYP4X1, CYSLTR1, DAB2, DCN, DDC, DDR1, DHRS3, DKK1, DLEU7, DMKN, DNAI7,
DOK2, DPP6, DSPP, DTX4, DUSP14, DUSP29, DUSP5, DYNC1I1, EDN1, EEF2K, EFEMP1, EFNA5, EGFR, EGLN3, ELFN1, EPB41L5, EPHB1, EREG, ERMP1, ESM1, ETV2, FAM162B, FAM3D, FAM50B, FANCD2OS,
FBXO16, FBXO24, FGD2, FGF18, FGL2, FHIT, FHL2, FKBP10, FLNC, FLT1, FNDC1, FNDC4, FOXA2, FOXC1, FOXF2, FOXQ1, FST, FUT4, FXYD7, GABRA3, GABRB3, GABRR1, GALNT16, GAP43, GAREM2,
GATA6, GATD3, GBP1, GBP2, GBP3, GCNT3, GFRA1, GGTA1P, GHR, GLI1, GLOD5, GLT1D1, GNA14, GNG13, GPM6A, GPR173, GPX6, HAS2-AS1, HBE1, HCK, HERC5, HESX1, HIVEP2, HKDC1, HMGA2,
HS6ST2, HSD11B2, HSH2D, HSPB2, IER5, IFI44, IGF2-AS, IL10, IL15RA, IL17B, IL20RA, IL24, INPPL1, INSC, IRS1, ITGA3, ITGB8, JAZF1, JHY, JPH4, KCNAB2, KCNF1, KIF21A, KLB, KRT18,
KRT19, KRT7, KRT8, KRTDAP, KYNU, LAMTOR2, LASP1, LCAT, LCTL, LDHC, LDLRAD4, LFNG, LGALS2, LGALS7, LHX4, LHX9, LILRB4, LOC100652824, LOC102723903, LOXL4, LPP, LRATD2, LRFN2, LRRC4, LRRC63,
LRRC8C, LRRK1, LRRK2, LRRTM2, LXN, LYPD6, LYPD6B, LYZL4, MAB21L4, MACC1, MAGEA9, MAGEB4, MAGOHB, MAL2, MALL, MAML2, MARK1, MARVELD3, MASP1, MB21D2, MBNL3, MCMDC2, MCOLN3, MDFI, MDFIC,
MEOX1, METRN, METTL24, MFAP3L, MFSD12, MGAT3, MINAR1, MINDY4, MNDA, MPST, MPZL2, MROH2B, MSLN, MTMR11, MUC19, MYL3, MYL9, NAPSA, NAT2, NDP, NEFM, NEUROG3, NHERF4, NIPAL2, NLRP14,
NLRP9, NME2, NOSTRIN, NOX4, NPM3, NPPB, NREP, NRP2, NRXN1, NSG2, NTNG1, NUAK1, NXF3, OR7A5, OSM, P3H4, PALLD, PARP8, PATJ, PCDH18, PCOLCE, PDE11A, PDE1A, PDGFC, PDZD2,
PDZK1, PERP, PGPEP1L, PHACTR1, PHOX2A, PIM1, PIRT, PIWIL1, PKIB, PLA2G12B, PLA2G7, PLAAT1, PLAC1, PLAC8, PLAUR, PLB1, PLBD1, PLD1, PLEKHS1, PLET1, PLIN2, PM20D2, PNMA8A, PODXL, POF1B,
POU3F1, POU3F3, POU5F1, PP2D1, PPP1R9B, PRAMEF12, PRDM6, PRLR, PROK2, PRR5L, PRSS22, PRSS23, PRSS46P, PRSS8, PRTG, PTCH1, PTGS2, PTH1R, PTPRM, PXDC1, PZP, RALY, RAPGEF4, RARRES1, RASSF9,
RBFOX1, RERG, REXO2, RGN, RHBDF1, RIBC2, RNF128, RNF217, RNF39, RRAD, RUNX2, RXRG, S100A6, SAA2, SAMD4A, SCGN, SCN2B, SCN3A, SCRG1, SEMA3C, SEMA3E, SEMA6A, SERPINH1, SERTAD4, SETBP1,
SFMBT2, SH3RF2, SHISA3, SHROOM2, SLAMF9, SLC13A4, SLC14A1, SLC18B1, SLC27A2, SLC35D3, SLC35F1, SLC35F4, SLC35G2, SLC47A1, SLC5A5, SLC5A7, SLC6A13, SLC6A14, SLCO2A1, SLFN12L, SLITRK3, SMYD1, SOAT1, SORBS2, SOX17,
SOX3, SP8, SPACA3, SPARC, SPARCL1, SPATS2L, SPECC1, SPIN2A, SPO11, SPOCK1, SRGN, ST8SIA4, STK26, STMN4, STX11, SUSD4, SYNE1, SYNPO2L, SYPL2, SYT13, SYT4, SYTL4, TACSTD2, TAGLN, TATDN2,
TCEAL5, TCEAL7, TCIM, TEAD3, TENT5B, TFEC, TGFB2, THBS1, THSD7A, TICAM2, TIMP4, TMCC3, TMEM100, TMEM125, TMEM130, TMEM184A, TMEM35A, TMEM45A, TMEM54, TNFAIP6, TNFRSF12A, TNNC2, TNS4, TPBG, TPH1,
TPH2, TRIB1, TRIL, TRIM67, TRPT1, TSPAN8, TTPA, TULP1, UBE2QL1, UBE2U, UGT2B28, ULBP1, UNC79, VAT1L, VGLL3, VRTN, VSTM5, VWA1, VWA2, WNT16, WNT4, WNT7A, WT1, XIST, XKR4,
ZFPM2

Negative association (313):
TPCN1, RFX8, PLCE1, FREM3, ADH1A, CYB5R2, GNAO1, A2M, HOXC13, FOXD1, CHRNG, TENM4, MST1R, ISL1, MDGA1, CYP2F1, RHCG, NUPR1, ARG2, TCP11, SLC52A3, FRRS1L, NAT8B, BTG1, MASTL,
DLX5, ESR1, FOXJ1, PPIL6, RNF133, ARMC3, AP3M2, NR2E3, PAPSS2, IRX2, GCKR, IL4I1, TNMD, FLVCR2, RARB, CD163, COXFA4L3, NFKBIE, BHMT2, BRDT, POU4F2, OPN4, APBB1IP, FOXA1, RTL1,
E2F2, OR6N2, SNAPC5, PCDH15, C5orf46, PDE8A, ETNK2, LGR6, TLE6, ICE2, INPP4B, HSD17B1, DNAH1, KLHL29, SIRT1, HOXA7, TACR2, LAPTM5, KRT27, KCTD12, FABP3, FGF1, UAP1L1, UNC13D, CPB1,
SLC6A3, BCAN, ZPBP2, DACH1, WDR17, VWF, NEBL, OR2V1, GABRR3, PRKCH, APBB3, ATP2A3, HECA, PRSS47P, DEFA5, DST, GAD1, ZNF784, KCNU1, PPP1R1B, ADGRG4, ZFAND4, TMEM213, NRARP, OR8D1,
VIM, LRRC15, PPFIA2, BCL6, OR1N2, ISOC2, TEX12, RNF212, ASB10, DUOX2, PCDHGA3, NCMAP, OR5K1, FABP1, AQP5, SLC4A1, CCKBR, CFH, ACOX2, HOXA9, PTPRD, EIF1AX, PITX3, DNAH2, CD163L1,
INSM1, RASSF8, ICA1L, OPRK1, H4C12, SUSD2, ARID5A, EFCAB11, LY6G6E, NR2F1, ISL2, SOX21, ANG, ABLIM3, LY6G6D, KLK5, TPO, TNXB, S100G, HOATZ, ABLIM2, PLXDC1, NMRK2, NPPA, SERPINA5,
DNAH7, PLEK, SLC9A9, GJB4, PODXL2, CPT1A, CD37, PPARD, ADRB1, CIDEA, TBX4, CRHBP, H2BC17, IQCF3, PDE4D, DUSP16, KLHL12, ZDHHC14, THRB, OR1E2, MAJIN, ABCB5, MEI1, SRGAP1, HR,
IRF2BPL, CPLX2, NR1I2, CREB3L3, IFNA6, KLHL24, CACNA1S, TRIM36, NAALAD2, FOXC2, C3orf18, KCTD19, CREBRF, DISP2, FLT4, IL10RA, C17orf67, PRAM1, PDE7B, HSD17B6, MYOM2, COL11A1, ST8SIA1, FAM170B, IL6R,
MORN1, KCNG3, DDIT3, SLC28A3, SLC6A1, KCNT1, REL, NEAT1, LRCOL1, TFPI2, FGA, ERG, CRLF2, TSPYL5, CDC26, CLEC4G, ROBO4, LIM2, PCDH8, GCM2, RAX, HOXC12, PRAP1, PLA2G2E, DNAH6,
LRMDA, DYRK4, PTGDR, CCNA1, C1QTNF5, UBE2DNL, STS, LHX2, GABRQ, EMP1, CEACAM1, MGLL, KRTAP4-4, SLC15A1, HERPUD1, TIE1, MARVELD1, PDHX, MANSC4, IGF2BP1, CFAP45, CHRM3, SLC23A3, PDK4, HOXD11,
TRIM52, GLB1L2, CADPS2, HEY1, GUCY1B1, EBF2, EXTL1, HMX2, LMCD1, RBM20, ABHD3, SATB2, NUDT18, CASQ2, KIT, VAX2, RAMP1, OR10A5, CCER2, PRDM16, POLN, PMAIP1, ERMAP, DUSP18, DMRT2,
MSH5, PTPRN, TAS1R2, SLIT2, CNTNAP3, MS4A2, COL20A1, C22orf15, MYO6, AFF2, TLR5, RYR3, AQP3, TBX3, AFMID, OR5M8, ROPN1, SLC16A7, ZBTB44, CCDC171, SPESP1, DRC3, DRC5, ERV3-1, MRAS,
HTRA4, KLK15, SEC14L4, HTR5BP, VIPR1, PLEKHG1, MSC, NKX6-3, BRIP1, NPY, CDH20, USP9Y, ADCY2
